PRKCG (protein kinase C gamma)
Homo sapiens, KEA3, GTEx.coexp library

Content: genes co-expressed with the kinase across GTEx samples

Co-expressed genes (300):
SYT5 DLGAP2 FAIM2 RIMS4 GRIN2B CFAP20DC-AS1 BRINP1 SV2A ATP2B3 PLPPR3 CSMD2 TMEM271 PPP4R4 KIAA0319 NCAN TMEM59L PIANP CDH4 RAB3A SCN3B TSPYL1 PPFIA2 PPP1R16B STK32C HAR1B
CAMK2A C2orf80 KCNH3 SLITRK5 KIF1A REEP2 LANCL2 PRRT3 PPP3CA GAD1 IDS LZTS1 PDZD4 KCTD16 PPP1R9B PLPPR4 CNIH2 CDIP1 KIAA1549L ARHGEF9 NETO1 RUNDC3A WNT10B HPCAL4 DCX
IQSEC2 KCNJ4 TTBK1 ANKRD34C-AS1 CYP46A1 ENTREP2 AGAP2 SNTG1 CACNG3 GABRA2 NCS1 JPH3 ADGRB2 CDH8 PHF24 LRRTM3 MAGEE1 KCNF1 ADGRB1 PPP2R2C LRRTM1 VSTM2A SOWAHA LINC02346 SLC1A2
MAP7D2 SEMA6B CELF2-DT ANKS1B SYNPR LINC01616 NRSN1 DLL3 CRACDL MORN4 DLG2 CA11 C11orf87 CACNG7 ARNT2 MAPK1 SYT3 LRRC7 ABHD8 KIRREL3 RNFT2 C1QTNF4 FBLL1 CACNG8 LRRC4B
C1orf216 SPRYD3 NSMF KRT222 SNPH GRIA2 ATL1 NECAB2 FOXG1 EFNB3 LINC02389 CHRM1 GABRB3 KCNIP4 KCNK4 MMP17 SH2D5 SVOP DLG4 LYRM9 DCTN1-AS1 AJAP1 FSD1 GDAP1L1 CSMD1
NIM1K MAP1A PACSIN1 PHYHIP JAKMIP1 SLC32A1 CACNG4 GRIA3 PREPL CLEC2L NELL2 ABI2 SEPTIN3 RPRML SHISA7 SLC25A23 WASF1 CGREF1 SCN2B VXN DLGAP3 CDK5 PFN2 TSPAN7 CAMK1G
FBXO41 RNF208 PGBD5 BTBD9 PSD B4GAT1 SERP2 STMN3 MAP2 ATP2B1-AS1 LINGO1 LRRC4C CPT1C DCLK2 BAIAP2-DT HCN2 NSG2 ITPKA LAMP5 DACH2 HSD11B1L LRRTM2 CALM3 RAB40B SYN1
SLC4A10 ADGRB3 SCAMP5 LGI1 CACNA1E SNX32 RGS7 CTNNA2 CEP15 HSPBP1 CTXN1 FGF13 RASGEF1A BEX2 AP1S1 GRM7 EPB41L1 CAMKK1 ST8SIA3 GNG3 INHBA-AS1 GRIN1 PTPRN2 CDK5R2 FKBP1B
SYN2 LRTM2 KCNAB2 FXYD7 LINC01122 PALM GRIA1 PNMA2 KCNQ3 NYAP1 PPP2R2B SLC9A6 MYT1L CPLX1 PCDHGC5 THY1 FRMPD4 C4orf50 KCTD4 KCNN1 CDH9 SOX1-OT ATP6V1H NRG3 BRSK1
CDK5R1 CPNE6 CHN1 CELF5 NSF GNAO1 DEAF1 GABBR1 ATP6V0E2 CIT ARF3 LMTK3 CELF4 MGAT5B ACTR3B PCDH8 PRKAR1B ELFN2 FRRS1L FBXL16 CAMKV CALM1 SORCS3 MAP3K10 CASKIN1
SEPTIN5 KIF3C THRA SMIM45 RAB6B KCNQ2 DPF1 STOML1 GABRA5 TMEM240 FAM171A2 AK5 TCEAL5 DGKZ KBTBD11 PRRT1 ATP9A AKAP5 VSTM2B ASTN1 RAPGEF4-AS1 CSRNP3 JPH4 EPHX4 YJEFN3
ARHGEF4 GLRB C2CD2L ACTL6B PPP3R1 CSMD3 NCDN CNNM1 CCDC106 ICAM5 NRSN2 APBA1 SULT4A1 NOVA2 CHRNB2 PRMT8 PLPPR5 CEND1 ASPNAT ATCAY TAGLN3 GABRA4 KCNIP1 ELMOD1 GAD2
